Organism: Homo sapiens
Source: Harmonizome dataset Tabula Sapiens Gene-Cell Associations
Set type: cell type
Association: gene-cell type associations by differential expression of gene across cell types
Measurement: gene expression by RNA-seq

Genes (100):
CLEC4C, IRF7, LILRA4, GZMB, PLD4, FUT7, LCNL1, EPHB1, SMPD3, DCANP1, PTCRA, LAMP5, PRPS2, CLIC3, ENO3, ZFAT, TPM1, MMP11, NREP, NRL, PTGES3L, CSTB, GHRL, TNNT2, MYL4,
GATM, SLC25A4, IRF8, PGAM2, LAPTM4B, CRYZ, DRD4, OBSCN, EMC10, PFKP, NAV1, LPCAT1, ADAM11, PACSIN1, PPP1R12B, SNTA1, FDX1, PROC, HOPX, CRYM, ALDH4A1, MDH1, SPIB, PRICKLE1, MTUS2,
SC5D, KCNIP2, GRAMD1B, NAT14, NEXN, DENND5B, CIB2, UPK3A, S100A2, BDH2, DECR2, TPM2, DNASE1L3, FTL, ACTA2, S100A9, EGLN3, SUCLG1, SEC61A2, SMIM5, QDPR, TRIM24, SLC2A9, TPMT, NRSN2,
S100A8, PPP1R14A, MOXD1, GAMT, ELP5, SLITRK5, ANXA4, CHCHD10, XRCC4, CXCR3, HIGD1A, CYP46A1, PEPD, MAGED1, PGM1, ATP2A2, CISD1, ARID3A, GYS1, CTSH, CCR2, MZB1, ACO1, ANKRD36C, PTGDS

Gene list: Lung-plasmacytoid dendritic cell
plasmacytoid dendritic cell from lung associated with CL_0000784 (Tabula Sapiens)
